B cell differentiation (GO:0030183)
Danio rerio, FishEnrichr library GO Biological Process GeneRIF

Set type: genes linked to the term through PubMed papers that mention both

Genes (16):
- ebf3a (EBF transcription factor 3a)
- klf7a (KLF transcription factor 7a)
- stmn4 (stathmin-like 4)
- neurog1 (neurogenin 1)
- fabp7a (fatty acid binding protein 7, brain, a)
- eps15l1a (epidermal growth factor receptor pathway substrate 15 like 1a)
- 192346
- mab21l1 (mab-21-like 1)
- tshr (thyroid stimulating hormone receptor)
- agtpbp1 (ATP/GTP binding carboxypeptidase 1)
- cd79a (CD79a molecule, immunoglobulin-associated alpha)
- irx1a (iroquois homeobox 1a)
- etv7 (ETS variant transcription factor 7)
- meis1b (Meis homeobox 1 b)
- il7r (interleukin 7 receptor)
- id3 (inhibitor of DNA binding 3)
